Gene set: Meralgia paresthetica
Species: Homo sapiens
Database: Enrichr library Rare Diseases AutoRIF Gene Lists
Set type: genes associated with a disease
Resource: https://amp.pharm.mssm.edu/geneshot/

Genes (76):
- AARS1 (alanyl-tRNA synthetase 1)
- ADAR (adenosine deaminase RNA specific)
- AIP (AHR interacting HSP90 co-chaperone)
- ASL (argininosuccinate lyase)
- AXL (AXL receptor tyrosine kinase)
- BAD (BCL2 associated agonist of cell death)
- BCR (BCR activator of RhoGEF and GTPase)
- BDNF (brain derived neurotrophic factor)
- CAST (calpastatin)
- CBS (cystathionine beta-synthase)
- CCL2 (C-C motif chemokine ligand 2)
- CCS (copper chaperone for superoxide dismutase)
- CD4 (CD4 molecule)
- CEACAM5 (CEA cell adhesion molecule 5)
- CFP (complement factor properdin)
- CHIA (chitinase acidic)
- CHST14 (carbohydrate sulfotransferase 14)
- CLDN1 (claudin 1)
- COIL (coilin)
- CXCL14 (C-X-C motif chemokine ligand 14)
- DDT (D-dopachrome tautomerase)
- DSP (desmoplakin)
- DST (dystonin)
- EBP (EBP cholestenol delta-isomerase)
- EGFR (epidermal growth factor receptor)
- F2 (coagulation factor II, thrombin)
- FAP (fibroblast activation protein alpha)
- FOS (Fos proto-oncogene, AP-1 transcription factor subunit)
- GAN (gigaxonin)
- GARS1 (glycyl-tRNA synthetase 1)
- GEM (GTP binding protein overexpressed in skeletal muscle)
- GJB1 (gap junction protein beta 1)
- GORAB (golgin, RAB6 interacting)
- HBA1 (hemoglobin subunit alpha 1)
- IL10 (interleukin 10)
- INHA (inhibin subunit alpha)
- ITCH (itchy E3 ubiquitin protein ligase)
- KCNA2 (potassium voltage-gated channel subfamily A member 2)
- KCNC1 (potassium voltage-gated channel subfamily C member 1)
- KCNQ2 (potassium voltage-gated channel subfamily Q member 2)
- KY (kyphoscoliosis peptidase)
- L1CAM (L1 cell adhesion molecule)
- LEPR (leptin receptor)
- MAL (mal, T cell differentiation protein (MAL blood group))
- MARS1 (methionyl-tRNA synthetase 1)
- MFN2 (mitofusin 2)
- MPZ (myelin protein zero)
- MSN (moesin)
- NAPB (NSF attachment protein beta)
- NAV1 (neuron navigator 1)
- NF1 (neurofibromin 1)
- NGF (nerve growth factor)
- NMS (neuromedin S)
- NNT (nicotinamide nucleotide transhydrogenase)
- NODAL (nodal growth differentiation factor)
- NUMB (NUMB endocytic adaptor protein)
- PIP (prolactin induced protein)
- PKD2 (polycystin 2, transient receptor potential cation channel)
- PMP22 (peripheral myelin protein 22)
- POLE (DNA polymerase epsilon, catalytic subunit)
- PTS (6-pyruvoyltetrahydropterin synthase)
- RAG2 (recombination activating 2)
- RAN (RAN, member RAS oncogene family)
- RHO (rhodopsin)
- SARAF (store-operated calcium entry associated regulatory factor)
- SCN10A (sodium voltage-gated channel alpha subunit 10)
- SCN3A (sodium voltage-gated channel alpha subunit 3)
- SCN8A (sodium voltage-gated channel alpha subunit 8)
- SNN (stannin)
- STUM (stum, mechanosensory transduction mediator homolog)
- TGFB1 (transforming growth factor beta 1)
- TGFB2 (transforming growth factor beta 2)
- TNF (tumor necrosis factor)
- VIP (vasoactive intestinal peptide)
- YARS1 (tyrosyl-tRNA synthetase 1)
- ZAN (zonadhesin)
